Phenotype: Abnormal cheek morphology
Species: Homo sapiens
Database: Human Phenotype Ontology gene annotations
Description: An abnormality of the cheek- one of two bilateral soft tissue facial structures in the region of the face inferior to the eyes and between the nose and the ear. "Buccal" means relating to the cheek. The cheek is part of the midface
Identifier: HP:0004426
Synonyms: Abnormality of the cheek; Abnormality of the cheeks
Parent terms: is a Abnormal midface morphology
Child terms with annotated genes: Full cheeks (164); Abnormal periauricular region morphology (134); Sunken cheeks (5); Premature sagging cheeks (6); Abnormal buccal mucosa morphology (3)

Genes with this phenotype in their diseases (7):
- ATP6V0A2 (ATPase H+ transporting V0 subunit a2): Wrinkly skin syndrome (ORPHA:2834, very frequent)
- CYP26C1 (cytochrome P450 family 26 subfamily C member 1): Focal facial dermal dysplasia type IV (ORPHA:398189, very frequent)
- EFEMP2 (EGF-like fibulin extracellular matrix protein 2): Autosomal recessive cutis laxa type 1 (ORPHA:90349, frequent)
- FBLN5 (fibulin 5): Autosomal recessive cutis laxa type 1 (ORPHA:90349, frequent)
- KAT6B (lysine acetyltransferase 6B): Blepharophimosis-intellectual disability syndrome, SBBYS type (ORPHA:3047, frequent)
- LRP1 (LDL receptor related protein 1): Atrophoderma vermiculata (ORPHA:79100, very frequent)
- LTBP1 (latent transforming growth factor beta binding protein 1): Autosomal recessive cutis laxa type 1 (ORPHA:90349, frequent)

Further genes annotated to more specific terms (298):
ACTB, ACTG1, AEBP1, AFF4, AGL, AIP, ALPK3, ALX1, ALX3, ANK1, ANKRD11, ARID1B, ARID2, ASXL1, ATP6V1E1, ATP7A, AUTS2, B3GLCT, B9D1, B9D2, BCKDK, BCOR, BICRA, BMP2, BRAF,
BRF1, BRPF1, CACHD1, CAV1, CC2D2A, CCDC22, CCDC88A, CDC42BPB, CDK4, CDK5, CEP290, CHD7, CHN1, CILK1, CITED2, CLCF1, CLCN3, COL2A1, CPE, CPLX1, CREBBP, CRELD1, CRLF1, CSPP1, CTBP1,
CTNND2, DACT1, DDB1, DDX3X, DICER1, DLK1, DOT1L, DPM1, DPYD, DPYSL5, DTYMK, EDN1, EDNRA, EEF1A2, EFTUD2, EIF2AK3, EIF2S3, ELMO2, ELN, EMILIN1, EP300, ESAM, EXT2, EXTL3, EYA1,
FASTKD5, FAT4, FBN1, FBXO11, FGD1, FGF3, FGFR1, FGFR2, FGFRL1, FLCN, FLNA, FLNB, FLT4, FN1, FRYL, GATA4, GATA5, GATA6, GDF1, GJA5, GLI2, GNAI3, GNAS, GNB2, GNPTAB,
GON4L, GPC3, GPR101, GSC, GTF3C3, GTPBP1, GTPBP2, H1-4, H4C3, H4C5, H4C9, HDAC9, HEATR3, HK1, HNRNPK, HNRNPU, HRAS, HSPG2, HYAL2, IARS1, IDUA, IER3IP1, IFT122, IFT140, IFT52,
INTS1, IRX5, JAG1, JKAMP, KAT6A, KCNH1, KCNJ2, KDM6A, KDM6B, KDR, KIDINS220, KIF11, KIF7, KLHL7, KMT2B, KMT2D, KMT2E, KRAS, LARS1, LETM1, LIFR, LMNA, LMX1B, LRP5, LTBP3,
MAFB, MAP2K1, MAP2K2, MAP3K7, MED12, MED13L, MED16, MEG3, MID1, MITF, MKS1, MLXIPL, MOCS1, MOCS2, MSL3, MTHFS, MYT1L, NAA10, NALCN, NDC1, NEK9, NELFA, NGLY1, NKX2-5, NKX2-6,
NOTCH2, NPHP3, NRAS, NSD2, OCRL, ODC1, PAN2, PAX1, PCLO, PCNT, PIGB, PIGG, PIGN, PIGQ, PIGS, PIK3CA, PLCB4, POLR1B, POLR1C, POLR1D, PPP1CB, PPP1R15B, PPP2R3C, PRDM10, PRMT7,
PSMC3, PSPH, PTH1R, PUF60, PURA, PYCR1, RAB23, RAP1B, RERE, RNU4-2, RPGRIP1, RPGRIP1L, RSPO2, RTL1, SALL1, SALL4, SC5D, SEL1L, SEMA3E, SEMA5A, SEPHS1, SETD1A, SETD1B, SETD5, SF3B2,
SF3B4, SH3BP2, SH3PXD2B, SHANK3, SIM1, SIX1, SIX5, SLC26A2, SLC29A3, SLC35A2, SLC37A4, SLC4A10, SMARCA2, SNRPN, SNX14, SON, SOX11, SPECC1L, SPTBN1, STAG2, STX16, STXBP1, SVBP, SYK, TAFAZZIN,
TASP1, TBCE, TBL1XR1, TBX1, TBX4, TCF4, TCOF1, TCTN1, TCTN2, TCTN3, TECPR2, TFAP2A, TFE3, TGDS, TMEM107, TMEM216, TMEM231, TMEM237, TMEM260, TMEM67, TRMT10A, TRPM3, TUBB4A, TXNDC15, TXNL4A,
UBE2A, UBE3B, UFC1, VPS13B, VPS33A, VPS35L, WAC, WASHC5, WBP11, WDR19, WDR26, WDR35, WHCR, WLS, WNT3, XYLT2, YARS1, ZFPM2, ZFX, ZNF462, ZNF668, ZNHIT3, ZPR1
